Heliomicrobium gestii: curated Gene Ontology annotations
Source: UniProt-GOA
Evidence codes: ISS sequence or structural similarity

L-malate dehydrogenase (NAD+) activity (molecular function, GO:0030060)
- mdh (Malate dehydrogenase): enables, ISS
